Organism: Caenorhabditis elegans
Source: Gene Ontology annotations
Aspect: biological process
Evidence codes: IBA biological aspect of ancestor

Genes annotated directly (1):
- C09D4.1 (putative MFS-type transporter C09D4.1): involved in, IBA

GO term: heme export
The directed movement of heme out of a cell or organelle.
Identifier: GO:0097037
Parent terms: is a heme transport
